negative regulation of hydrogen peroxide-mediated programmed cell death
Macaca mulatta, Gene Ontology annotations

Any process that stops, prevents or reduces the frequency, rate or extent of hydrogen peroxide-mediated programmed cell death.

Identifier: GO:1901299
Synonyms: down regulation of hydrogen peroxide-mediated programmed cell death; down-regulation of hydrogen peroxide-mediated programmed cell death; downregulation of hydrogen peroxide-mediated programmed cell death
Parent terms: is a negative regulation of programmed cell death; is a regulation of hydrogen peroxide-mediated programmed cell death
Regulates: negatively regulates hydrogen peroxide-mediated programmed cell death
Child terms with annotated genes: negative regulation of intrinsic apoptotic signaling pathway in response to hydrogen peroxide (4)
Aspect: biological process
Evidence codes: IEA electronic annotation

Genes annotated directly (2):
- MET (MET proto-oncogene, receptor tyrosine kinase): involved in, IEA
- HGF (hepatocyte growth factor): involved in, IEA

Further genes annotated to more specific terms (4):
AKT1, PARK7, PINK1, RACK1
